Organism: Xenopus tropicalis
Source: Gene Ontology annotations
Aspect: biological process
Evidence codes: ISS sequence or structural similarity

Genes annotated directly (1):
- atg4c (autophagy related 4C, cysteine peptidase): acts upstream of or within, ISS

GO term: protein delipidation
The breakage of covalent bonds to detach lipid groups from a protein.
Identifier: GO:0051697
Parent terms: is a protein modification process
